Compound: PD137277
Species: Homo sapiens
Database: Probes & Drugs

Targets (4):
- JAK3 (Janus kinase 3): cellular pActivity 5.13
- EGFR (epidermal growth factor receptor): covalent; biochemical pActivity 8.7; cellular pActivity 8.38
- ERBB4 (erb-b2 receptor tyrosine kinase 4): covalent; biochemical pActivity 7.06; cellular pActivity 7.06
- ERBB2 (erb-b2 receptor tyrosine kinase 2): covalent; biochemical pActivity 7.49; cellular pActivity 7.5
